# forebrain anterior/posterior pattern specification

Organism: Mus musculus
Source: Gene Ontology annotations
Aspect: biological process
Evidence codes: IEA electronic annotation; IGI genetic interaction; IMP mutant phenotype

The creation of specific areas of progenitor domains along the anterior-posterior axis of the developing forebrain.

Genes annotated directly (4):
- Fezf1 (Fez family zinc finger 1): acts upstream of or within, IGI with Fezf2 PMID:16971467 | involved in, IEA
- Fezf2 (Fez family zinc finger 2): acts upstream of or within, IGI with Fezf1 PMID:16971467 | involved in, IEA
- Six3 (sine oculis-related homeobox 3): acts upstream of or within, IGI with Wnt1 PMID:18094027; IMP PMID:18094027
- Wnt1 (WNT family member 1): acts upstream of or within, IGI with Six3 PMID:18094027

Identifier: GO:0021797
Synonyms: forebrain anterior-posterior pattern specification
Parent terms: is a anterior/posterior pattern specification; part of forebrain regionalization
